Gene set: TG(22:1(13Z)/20:2n6/18:4(6Z,9Z,12Z,15Z))
Species: Homo sapiens
Database: Harmonizome dataset HMDB Metabolites of Enzymes
Link: http://www.hmdb.ca/metabolites/HMDB51708
Set type: metabolite
Association: protein-metabolite associations by manual literature curation
Measurement: association by literature curation

Genes (34):
APOA5, LIPG, P4HB, APOB, MOGAT1, CPT2, LPL, PNPLA4, CPT1A, APOA4, APOE, PNLIPRP2, CETP, LIPF, LIPA, PNLIPRP1, LIPE, PLB1, CEL, DGAT2, CD36, MOGAT3, PNLIP, PNPLA3, MOGAT2,
MTTP, DGAT1, CES1, MGLL, APOA1, CPT1B, APOC3, SLC27A1, LIPC
